Organism: Mus musculus
Source: miEAA, miRWalk GO mature

microRNAs (9):
- mmu-miR-125a-5p
- mmu-miR-9-5p
- mmu-let-7a-5p
- mmu-miR-124-3p
- mmu-let-7b-5p
- mmu-miR-17-5p
- mmu-let-7e-5p
- mmu-miR-125b-5p
- mmu-miR-128-3p

microRNA set: GO2000637 positive regulation of gene silencing by mirna
